Organism: Candida albicans SC5314
Source: Gene Ontology annotations
Aspect: molecular function
Evidence codes: IBA biological aspect of ancestor; IEA electronic annotation

Genes annotated directly (2):
- PHA2 (prephenate dehydratase): enables, IEA
- ARO7: enables, IBA

GO term: chorismate mutase activity
Catalysis of the reaction: chorismate = prephenate.
Identifier: GO:0004106
Parent terms: is a intramolecular transferase activity
